Organism: Homo sapiens
Source: Enrichr library DGIdb Drug Targets 2024
Set type: protein targets of a drug or compound
Resource: https://dgidb.org/

Genes (12):
ABL1 CSF1R FGFR2 FGFR3 HCK KIT LYN PDGFRA PDGFRB PTK2 SRC YES1

Gene list: MASITINIB
